GO term: response to nitrosative stress
Species: Pseudomonas aeruginosa PAO1
Database: Gene Ontology annotations
Description: Any process that results in a change in state or activity of a cell or an organism (in terms of movement, secretion, enzyme production, gene expression, etc.) as a result of a nitrosative stress stimulus. Nitrosative stress is a state often resulting from exposure to high levels of nitric oxide (NO) or the highly reactive oxidant peroxynitrite, which is produced following interaction of NO with superoxide anions.
Identifier: GO:0051409
Parent terms: is a response to stress
Child terms with annotated genes: cellular response to nitrosative stress (1)
Aspect: biological process
Evidence codes: IEA electronic annotation

Genes annotated directly (1):
- fhp (flavohemoprotein): involved in, IEA
